RNA polymerase I core promoter sequence-specific DNA binding
Canis lupus familiaris, Gene Ontology annotations

Binding to a regulatory region composed of the transcription start site and binding sites for transcription factors of the RNA polymerase I transcription machinery. This site is often referred to as the CORE element. In mammalian cells, the CORE element functions in conjunction with the Upstream Control Element (UCE), while in fungi, protozoa, and plants, the CORE element functions without a UCE.

Identifier: GO:0001164
Synonyms: RNA polymerase I CORE element sequence-specific DNA binding
Parent terms: is a core promoter sequence-specific DNA binding; is a RNA polymerase I transcription regulatory region sequence-specific DNA binding
Aspect: molecular function
Evidence codes: IBA biological aspect of ancestor; IEA electronic annotation

Genes annotated directly (5):
- TBP (TATA-box binding protein): enables, IEA
- SMARCB1 (SWI/SNF related, matrix associated, actin dependent regulator of chromatin, subfamily b, member 1): contributes to, IEA
- A0A8I3RYZ5: enables, IEA
- TAF1C (TATA-box binding protein associated factor, RNA polymerase I subunit C): enables, IBA; IEA
- TAF1B (TATA-box binding protein associated factor, RNA polymerase I subunit B): enables, IEA; IBA
